Pathway: Azelastine H1-Antihistamine Action
Species: Homo sapiens
Database: SMPDB, Enrichment Map gene sets
Identifier: SMP0060741

Genes (8):
- GNAQ (G protein subunit alpha q)
- GNB1 (G protein subunit beta 1)
- GNG2 (G protein subunit gamma 2)
- HRH1 (histamine receptor H1)
- ITPR1 (inositol 1,4,5-trisphosphate receptor type 1)
- NFKB1 (nuclear factor kappa B subunit 1)
- PLCB1 (phospholipase C beta 1)
- PRKCB (protein kinase C beta)
